12136251-table3
Homo sapiens, Enrichr library GeneSigDB

Study: PMID:12136251
Set type: gene signatures transcribed from tables of published papers
Resource: https://pubmed.ncbi.nlm.nih.gov/22110038/

Genes (9):
- ARHGDIB (Rho GDP dissociation inhibitor beta)
- ACP1 (acid phosphatase 1)
- UGP2 (UDP-glucose pyrophosphorylase 2)
- VIM (vimentin)
- PGRMC1 (progesterone receptor membrane component 1)
- CYP27A1 (cytochrome P450 family 27 subfamily A member 1)
- AKR1C2 (aldo-keto reductase family 1 member C2)
- PPT1 (palmitoyl-protein thioesterase 1)
- MTHFD1 (methylenetetrahydrofolate dehydrogenase, cyclohydrolase and formyltetrahydrofolate synthetase 1)
